Organism: Arabidopsis thaliana
Source: Gene Ontology annotations
Aspect: molecular function
Evidence codes: IDA direct assay; TAS traceable author statement

Genes annotated directly (4):
- PEN3: enables, IDA PMID:17355438
- IRT1 (iron-regulated transporter 1): enables, TAS PMID:11500563
- NRAMP1 (natural resistance-associated macrophage protein 1): enables, IDA PMID:10781110
- NRAMP6 (NRAMP metal ion transporter 6): enables, IDA PMID:19545236

Further genes annotated to more specific terms (4):
HMA1, HMA4, HMA2, AT1G02260

GO term: cadmium ion transmembrane transporter activity
Enables the transfer of cadmium (Cd) ions from one side of a membrane to the other.
Identifier: GO:0015086
Parent terms: is a transition metal ion transmembrane transporter activity
Child terms with annotated genes: P-type cadmium transporter activity (3); ABC-type cadmium transporter activity (1)
